Organism: Saccharomyces cerevisiae S288C
Source: Saccharomyces Genome Database phenotype annotations

Genes whose perturbation gives this phenotype (2):
- SLT2 (mitogen-activated serine/threonine-protein kinase SLT2): null, classical genetics, mutant accumulates elevated levels of reactive oxygen species PMID:26405812
- HOG1 (mitogen-activated protein kinase HOG1): null, classical genetics, mutant accumulates elevated levels of reactive oxygen species PMID:26405812

Phenotype: resistance to chemicals: decreased (rohitukine)
Parent terms: is a resistance to chemicals: decreased
